cell adhesion involved in sprouting angiogenesis
Homo sapiens, Gene Ontology annotations

The attachment of a cell, either to another cell or to an underlying substrate such as the extracellular matrix, via cell adhesion molecules that contributes to the formation of a blood vessel network.

Identifier: GO:0120078
Synonyms: cell adhesion involved in blood vessel anastomosis
Parent terms: is a cell adhesion; part of angiogenic sprout fusion
Aspect: biological process
Evidence codes: IDA direct assay

Genes annotated directly (1):
- RTN4 (reticulon 4): involved in, IDA PMID:15034570
